Organism: Homo sapiens
Source: ChEA3 tissue library, retina
Content: genes co-expressed with the factor in samples of this tissue

Co-expressed genes (300):
ZNF253 ZNF302 ZNF181 HSDL1 ZNF709 ZNF763 ZFP30 ZNF737 ZNF136 ZNF781 TARS3 ZNF134 ZNF24 ZNF491 ZNF260 ZNF418 ZNF627 ZNF606 ZNF569 ZNF30 ZNF254 AC074141.3 RABEP1 ZNF610 ZNF415
ZNF180 ZNF607 ZNF577 ZNF227 ZNF671 PNMA8A RHOT1 ZNF211 ZNF461 MTNAP1 PRPSAP2 GPRASP3 PCMTD2 ZNF776 ZNF582 ZIK1 VEZF1 ZNF615 ANKRD46 LAMTOR3 RAB39B ZNF443 MATCAP2 ZFP1 ZNF880
ZNF112 ZFP3 DYRK1A KCTD15 ZNF841 ZNF594 ZNF329 ZNF780B COIL TLK2 MMD HMGN1 ZNF586 ZNF844 RNMT ZNF540 EPB41L5 NRIP1 ZNF417 BEX4 ZNF304 ULK2 ZNF14 TTC3 PIAS1
ZNF536 ATXN7L3B CECR2 RSPH14 ZNF772 GPBP1 GPRASP2 ANP32A POLI ZNF502 GPM6B ZNF160 HDHD2 FAM219B HMG20A MIS12 ZNF256 FAM161A SOCS7 NLK TMX4 ZNF614 PAIP2 ZNF146 NAP1L3
ZNF790 FAM8A1 PAK5 CCDC181 SPIN3 ZNF682 INTS6L ZNF10 ELP2 KIZ ZNF43 MRPL50 MSI2 TCP10L3 TCEAL7 PDIK1L ZNF700 ZNF507 HTATSF1 EML1 RMND5A ZNF432 MINDY2 PPM1E CTD-3018O17.5
PEX1 ZNF649 CSTF2T FBXO3 URI1 BTBD3 ZNF550 SMIM13 WNK3 RP5-981L23.2 MTMR3 BRWD1 FAM133A RP11-255H23.2 ZNF404 ZNF271P DMXL2 LRRC37B FAN1 TADA1 LRRC49 ZNF616 OFD1 MORC3 SUGP2
YTHDC1 ZNF512 ZNF350 PCYT1B ZNF222 KDM6A PNPLA8 AC006116.22 ZMAT1 ABCA5 ZNF833P DLG3 PAK3 STAG2 RPRD1A SS18L1 BRWD3 ZSCAN26 MACO1 PJA1 C17orf75 AKAP7 AFTPH SKA2 EIF4A2
CTD-2666L21.1 AMZ2P1 MYT1 RHBDL3 ZNF45 LSM14A POGK FEM1B PPP4R3B ZNF433 PRKACB ZNF22 COX11 ZFP14 RP4-669P10.19 ZNF75D CRKL CBLN1 APPBP2 EPB41 ZBTB18 RBM18 TMEM170A KLHDC2 GKAP1
PJA2 USPL1 ZNF337 EXD2 VN1R1 KLHL15 MAGOH2P NEXMIF SEMA6D PPM1D MAOA TCP10L JMY ZNF551 TXNDC16 LTN1 ZNF555 CEP95 C21orf91 PARP16 ASNSD1 TRIM36 TAF9B ZNF708 MMUT
EPM2AIP1 LYSET USP51 ST13 CLCN3 CELF6 NDUFA5 MBTD1 NOL4 GSE1 ZNF570 ZNF230 GGPS1 GATM CEP15 RAMAC H3-3B RBM11 ZNF711 MSANTD4 CTPS2 PHF10 ATP8A1 ZKSCAN2 KDM5B
ZNF626 AL008723.1 CASC3 RFPL3S ATRX ZNF232 ZNF223 ZSCAN2 AASDH UQCRC2 AC025335.1 GDAP1 COA5 RBM39 SMIM17 NLGN4X NEUROD1 ZNF559 CTDSPL2 PRKAR2B PEG3 ZNF534 DPY19L3 ZIC3 RTL5
CCSAP NR1D2 ZSCAN29 ZSWIM3 PAFAH1B1 ZNF397 CASD1 PABPC5 PAXBP1 TRAPPC13P1 VN1R107P VN1R108P ARL6 DDX17 SERINC1 GDPD1 CADM1 KAT8 BMI1 SH3GL3 LZTFL1 ZNF20 EPX ZNF132 PDE9A

Transcription factor: ZNF420 (zinc finger protein 420)
